Herminiimonas arsenicoxydans: curated Gene Ontology annotations
Source: UniProt-GOA
Evidence codes: ISS sequence or structural similarity

carboxy-lyase activity (molecular function, GO:0016831)
- nspC (Carboxynorspermidine/carboxyspermidine decarboxylase): enables, ISS

glycerol kinase activity (molecular function, GO:0004370)
- glpK (Glycerol kinase): enables, ISS

protein homodimerization activity (molecular function, GO:0042803)
- nspC: enables, ISS

pyridoxal phosphate binding (molecular function, GO:0030170)
- nspC: enables, ISS

glycerol metabolic process (biological process, GO:0006071)
- glpK: involved in, ISS

nor-spermidine biosynthetic process (biological process, GO:0045312)
- nspC: involved in, ISS

spermidine biosynthetic process (biological process, GO:0008295)
- nspC: involved in, ISS
